Set: ornithine
Organism: Homo sapiens
Source: Harmonizome dataset GeneRIF Biological Term Annotations
Set type: biological term
Association: gene-biological term associations from literature-supported statements describing functions of genes
Measurement: association by literature curation
An alpha-amino acid that is pentanoic acid bearing two amino substituents at positions 2 and 5. (Chemical Entities of Biological Interest Ontology, CHEBI_18257)

Genes (26):
- TRPC1 (transient receptor potential cation channel subfamily C member 1)
- AZIN1 (antizyme inhibitor 1)
- STIM1 (stromal interaction molecule 1)
- ESR1 (estrogen receptor 1)
- DEFA1 (defensin alpha 1)
- MTAP (methylthioadenosine phosphorylase)
- EIF4E (eukaryotic translation initiation factor 4E)
- AGMAT (agmatinase (putative))
- GFER (growth factor, augmenter of liver regeneration)
- OTC (ornithine transcarbamylase)
- STIM2 (stromal interaction molecule 2)
- ARG1 (arginase 1)
- APP (amyloid beta precursor protein)
- HDC (histidine decarboxylase)
- MMP2 (matrix metallopeptidase 2)
- NQO1 (NAD(P)H quinone dehydrogenase 1)
- SLC7A1 (solute carrier family 7 member 1)
- BCL2 (BCL2 apoptosis regulator)
- OAZ1 (ornithine decarboxylase antizyme 1)
- HOXA9 (homeobox A9)
- SLC25A29 (solute carrier family 25 member 29)
- ODC1 (ornithine decarboxylase 1)
- OAT (ornithine aminotransferase)
- KLF4 (KLF transcription factor 4)
- OAZ2 (ornithine decarboxylase antizyme 2)
- CNBP (CCHC-type zinc finger nucleic acid binding protein)
